Organism: Homo sapiens
Source: Human Phenotype Ontology gene annotations

Genes with this phenotype in their diseases (2):
- DICER1 (dicer 1, ribonuclease III): Familial multinodular goiter (ORPHA:276399, very rare)
- KEAP1 (kelch like ECH associated protein 1): Familial multinodular goiter (ORPHA:276399, very rare)

Phenotype: Medulloepithelioma
A primitive neuroectodermal tumor that originates from the cells of the embryonic medullary canal.
Identifier: HP:0030071
Parent terms: is a Central primitive neuroectodermal tumor
